# NKX1-1 (NK1 homeobox 1)

Organism: Homo sapiens
Source: ChEA3 tissue library, upper GI
Content: genes co-expressed with the factor in samples of this tissue

Co-expressed genes (300):
DEFB114, MREGP1, RP11-325K19.2, OR5AW1P, RP11-272G22.3, ARMS2, RP11-56P9.5, RP11-477L16.2, HMGB3P2, RP13-483F6.2, AC106883.1, RP11-213N20.1, UQCRHP1, OR5B10P, GARIN5B, LEUTX, VTI1BP4, CTD-2022H16.1, NUTF2P8, MTND5P4, ARL2BPP3, OR5I1, RBISP2, ALG1L11P, RP11-96J19.1,
CLPSL1, AC114755.3, KHDC3L, RP3-323K23.3, RP11-509P12.1, CBX3P7, RP11-629O1.4, OR52E5, CTB-179I1.1, WWP1P1, RPS3AP32, PRAMEF2, RP11-360A9.3, CTD-2138O14.1, KB-1410C5.4, RP11-510N19.2, RP11-338O1.3, CTC-429C10.7, RP11-1217F2.18, AC107083.1, SNRPGP1, CTD-3018O17.5, CTB-23I7.1, RPSAP60, TRAV13-2,
TEX28, RP11-377K22.2, LCE1C, BIRC8, RP11-613G13.1, RPL21P9, TIMM9P3, OR6V1, AC079305.5, CCNT2P1, RP11-304C12.4, IPPKP1, IFIT6P, PSMA6P4, RP11-447H19.4, MYO5BP1, ELOCP2, PABPN1L, RP11-139G7.1, ABHD17AP9, AP006294.2, OR7E159P, RP11-356O22.4, RP11-539D10.1, CICP18,
AB019438.66, ABC8-43014700C16.1, ABC9-43961700F1.1, ABHD17AP7, ABHD17AP8, AC002486.3, AC004386.3, AC005042.1, AC005609.2, AC006328.1, AC006335.10, AC006335.6, AC006366.3, AC006499.9, AC006989.2, AC007064.29, AC007274.5, AC007322.3, AC007322.5, AC007742.3, AC007967.2, AC008622.1, AC008641.1, AC008984.5, AC009121.1,
LINC03052, AC009892.2, AC010086.5, AC010141.1, AC010141.4, AC010141.8, AC010518.2, AC010518.3, AC011380.1, AC012005.2, AC012363.1, AC013269.5, AC016734.1, AC018902.1, AC022210.1, AC023274.4, AC024361.1, AC026449.1, AC027124.3, AC055866.1, AC062016.1, AC069499.1, AC073130.2, AC073987.2, AC074033.1,
AC078974.2, AC080002.1, AC083939.1, AC091069.1, AC091304.1, AC092628.3, AC097499.2, AC098784.1, AC103563.6, AC104581.1, AC105009.1, AC107399.1, AC126407.1, AC133104.2, AC137527.2, AC137675.1, AC151960.1, AC226150.3, AE000659.41, AF196972.10, AF228730.5, AKIRIN2P1, AL049872.1, AL135842.1, AL138751.1,
AL158839.1, AL162151.3, AL162426.1, AL356135.1, AL645922.1, AP000244.11, AP000350.8, AP000358.5, AP000435.3, AP000457.2, AP000859.4, AP001506.1, AP001888.1, AP006288.1, APOBEC3AP1, ARL2BPP10, B3GNT2P1, B3GNTL1P2, BNIP3P2, BNIP3P6, BOD1P2, BPY2DP, XTBD1P1, XTBD1P2, XTBD1P3,
CDY15P, CDY17P, CDY19P, CDY1B, CDY20P, CDY2B, CDY8P, CH17-184J24.2, CH17-184J24.3, CH17-184J24.4, CH17-212P11.6, CH17-219N22.1, CH17-220P3.1, CH17-220P3.2, CH17-220P3.3, CH17-223I5.10, CH17-223I5.7, CHEK2P4, CHEK2P5, CNN2P11, COX17P1, CR753845.1, CR759815.1, CR847794.1, CRIP1P1,
CRYGGP, CSTP2, CT47A1, CT47A10, CT47A2, CT47A3, CT47A4, CT47A5, CT47A8, CT47A9, CTC-233O10.1, CTC-360J11.6, CTC-457E21.7, CTD-2008P7.7, CTD-2011G17.1, CTD-2031P19.4, CTD-2132H18.3, CTD-2132H18.5, CTD-2151A2.2, CTD-2194M22.1, CTD-2197M16.1, CTD-2200P10.3, CTD-2331H12.9, CTD-2335L22.6, CTD-2351A8.1,
CTD-2358C21.2, CTD-2579N5.4, CTD-3073N11.7, CTD-3187F8.7, CTD-3216D2.4, CXorf51A, CYCSP27, CYCSP30, CYCSP42, CYCSP44, CYP2A7P1, CYP2C56P, CYP2C59P, CYP3A137P, CYP4F36P, DASS-23B5.2, DASS-397D15.4, DASS-397D15.5, DDX39BP1, DEFA11P, DEFA7P, DEFB108C, DEFB115, DEFB116, DLGAP5P1,
DNAJC19P2, DBET, E2F6P2, EIF4A3P1, FABP12P1, FAM166AP10, FAM197Y1P, FAM8A5P, FAM90A21P, FGFR1OP2P1, FGFR3P1, FTH1P9, FTLP13, FTLP16, GAGE12C, GAGE12D, GAGE12H, GAPDHP17, GAPDHP53, GCNT1P4, GEMIN2P1, GNG5P1, GPM6BP1, GPM6BP2, GPM6BP3,
GRAMD4P6, GS1-309P15.3, GTF2IP22, GU182338.2, GU182339.12, GU182339.6, GU182343.1, GU182343.5, GU182347.12, GU182351.10, GU182351.11, GU182352.6, GU182353.5, GU182354.3, GU182354.5, GU182355.5, GU182357.6, GU182358.3, GU182360.3, HAUS8P1, HLA-DQB3, HLA-N, HLA-S, HNRNPDLP3, IGFL1P2
